Organism: Homo sapiens
Source: ChEA3, Enrichr query co-occurrence library
Content: the 300 genes that most often appear with the factor in gene lists submitted for enrichment analysis

Co-occurring genes (299):
BHLHE40, NCOA3, HOOK2, NOL3, PTP4A3, GDF15, FOS, EGR1, CACNA1A, NDRG1, PDPK1, CDKN1A, PLPPR3, LRIG1, AURKB, LTBP4, PXDN, ADM, FANCA, KIFC2, TINAGL1, DDIT4, MELTF, ENO2, EPAS1,
CELSR1, GADD45B, DLEC1, NR1D1, HYAL1, ITM2C, SLC16A3, HSPB1, PCDHB16, ANK1, JUN, CXCL10, NR4A1, BCL6, HHAT, ATF3, JUNB, SERPINB8, IRF7, VEGFA, MRTFA, VSIG2, MLXIPL, FOSB, GSN,
NR4A2, COL1A1, DUSP12, KLF4, GC, ANGPTL4, SGK1, MAFB, NEURL1, ABCA7, PAQR6, TXNIP, EGR2, ID3, HIC1, DDR2, LGALS3, FGFR1, SMIM29, RORA, CDKN1C, MAPK8IP3, COLEC11, GPNMB, ALDOC,
NFIX, FZD9, ICAM5, IDUA, LGALSL, BCL3, EPHX1, ID1, SORBS3, HOOK1, PGGHG, TSC22D3, ITGB4, LTBP2, IGFBP5, LOXL2, GAA, FBXL8, PKN1, MLF2, MDK, CEBPD, CHD6, HSPG2, TNXB,
IFIT3, RAP1GAP, ICAM1, MEGF6, DPYSL2, TNFAIP2, SEC31B, MAPT, SEMA3B, C1D, OBSCN, HMOX1, CDK18, TNFRSF25, NRN1, TPM2, EGLN3, SCARF2, ABCG1, HECA, GADD45G, CSTB, TNS1, RGS2, ADGRG1,
SREBF1, CKB, CACNA1H, RGS11, NPPC, ESPN, SLC2A3, BAIAP3, PRNP, ABCA1, LGALS1, APOE, KLF2, TLE2, IGFBP3, HES6, BMF, LAMA5, NR5A1, THBS1, PLEC, IGFBP6, IER3, EFNA2, POLR1G,
SMAD3, KAZALD1, JUND, HR, SPEG, DDIT3, MMP15, CA2, CEBPA, NEIL1, MXI1, ISG15, PPARG, SOCS3, MICAL1, ADAMTSL4, NFATC4, GADD45A, ABTB1, GDPD5, ADSS1, CD44, INSIG1, STC2, IGFBP4,
CEBPB, FGFR3, BHLHE41, CPNE7, PGAP3, FOSL2, SPON2, NUPR1, FADS1, ID2, CBX7, SOAT2, ISYNA1, DUSP5, PCOLCE, MRC2, SLC29A1, LFNG, THBS3, NR4A3, FA2H, NEAT1, PHLDA3, NPDC1, MGLL,
DMPK, DUSP4, FN1, MIB2, COL6A1, TRIB3, SMPD3, MAF, CALCOCO1, ABCA2, COL7A1, C1QTNF1, SOX9, MAFF, CXCR4, RIN2, PLA2G6, PDGFB, FCGRT, UPP1, MYC, SULF2, CREB3L1, HSPA2, CLU,
NPAS2, UAP1L1, PLXNA3, ITGA7, AHNAK, GBP2, TGFBI, FBXO32, G0S2, PRKCSH, PCDHGA5, LENG8, CPEB1, COL18A1, NRBP2, OPLAH, LPAR1, CHEK2, IFITM3, CCN2, WHRN, PDK4, EGR3, MAPK12, CD74,
THBD, SYTL1, TRPM2, FOXC1, CYP27A1, PTGDS, MAP3K6, NAV2, PDE4A, GPRC5C, TNS2, DLL1, ISG20, CD82, PLXND1, RHPN1, CSAD, NOXA1, FSCN1, IRS2, COL6A2, MYO15B, AGRN, SMARCD3, DUSP6,
DDR1, VLDLR, EPS8L2, LPIN1, MCF2L, CRIP2, PFKFB3, COL16A1, SOX4, NFIL3, PPFIA4, SLC7A11, CASZ1, SLC7A5, SMAD6, PCSK4, GATA2, PKD1, ZBTB16, TM7SF2, MNMIP1, ZFHX3, TAGLN, TNFAIP3

Transcription factor: HSF4 (heat shock transcription factor 4)
